Organism: Candida albicans SC5314
Source: Gene Ontology annotations
Aspect: biological process
Evidence codes: IBA biological aspect of ancestor; IEA electronic annotation; IGI genetic interaction; ISS sequence or structural similarity

Genes annotated directly (7):
- CAALFM_C205670CA (tRNA splicing endonuclease subunit): acts upstream of or within, IEA
- SEN15 (Sen15p): acts upstream of or within, IEA
- SEN2 (tRNA splicing endonuclease subunit): acts upstream of or within, IEA
- LIG1 (tRNA ligase): acts upstream of or within, IGI with SGD:S000003623 PMID:8181747 | involved in, IBA
- CAALFM_C303840CA (cleavage polyadenylation factor subunit): involved in, IBA
- SPL1 (Spl1p): acts upstream of or within, ISS PMID:9544248
- TPT1 (tRNA 2'-phosphotransferase): acts upstream of or within, IGI with SGD:S000005462 PMID:9826666 | involved in, IBA

Further genes annotated to more specific terms (1):
CAALFM_C305800WA

GO term: tRNA splicing, via endonucleolytic cleavage and ligation
Splicing of tRNA substrates via recognition of the folded RNA structure that brings the 5' and 3' splice sites into proximity and cleavage of the RNA at both the 3' and 5' splice sites by an endonucleolytic mechanism, followed by ligation of the exons.
Identifier: GO:0006388
Parent terms: is a RNA splicing, via endonucleolytic cleavage and ligation; is a tRNA processing
Child terms with annotated genes: tRNA-type intron splice site recognition and cleavage (4)
